Organism: Homo sapiens
Source: Gene Ontology annotations
Aspect: cellular component
Evidence codes: IPI physical interaction

Genes annotated directly (2):
- KCND2: part of, IPI PMID:14980201
- KCNIP2: part of, IPI PMID:14980201

GO term: Kv4.2-KChIP2 channel complex
A voltage-gated potassium channel complex that contains the Kv channel interacting protein KChIP2 associated with the channel via interaction with the Kv alpha subunit 4.2.
Identifier: GO:0071193
Parent terms: is a voltage-gated potassium channel complex
